Organism: Mus musculus
Source: Gene Ontology annotations
Aspect: biological process
Evidence codes: IEA electronic annotation; IGI genetic interaction; IMP mutant phenotype

Genes annotated directly (7):
- Mapk1 (mitogen-activated protein kinase 1): acts upstream of or within, IGI with Mapk3 PMID:25100655
- Map2k2 (mitogen-activated protein kinase kinase 2): acts upstream of or within, IGI with Map2k1 PMID:25100655 | involved in, IEA
- Ctnnb1 (catenin beta 1): acts upstream of or within, IMP (results in formation of respiratory tract) PMID:19805295
- Map2k1 (mitogen-activated protein kinase kinase 1): acts upstream of or within, IGI with Map2k2 PMID:25100655 | involved in, IEA
- Bmp4 (bone morphogenetic protein 4): acts upstream of or within, IMP PMID:18692041
- Tgfbr2 (transforming growth factor, beta receptor II): acts upstream of or within, IMP (results in formation of trachea) PMID:18990706
- Mapk3 (mitogen-activated protein kinase 3): acts upstream of or within, IGI with Mapk1 PMID:25100655

GO term: trachea formation
The process pertaining to the initial formation of a trachea from unspecified parts. The process begins with the specific processes that contribute to the appearance of the discrete structure and ends when the trachea is recognizable. The trachea is the portion of the airway that attaches to the bronchi as it branches.
Identifier: GO:0060440
Parent terms: is a animal organ formation; part of trachea morphogenesis
